Set: TICAGRELOR
Species: Homo sapiens
Database: Harmonizome dataset DGIdb Drug Targets 2026
Link: https://dgidb.org/results?searchType=drug&searchTerms=TICAGRELOR
Set type: drug
Association: protein-drug associations by data aggregation and curation
Measurement: association by data aggregation

Genes (9):
PEAR1, NUP153, SVEP1, CYP4F2, P2RY12, CYP3A43, SLC29A1, ABCB1, CYP2C19
